Zasp66
Drosophila melanogaster, FlyEnrichr library GO Biological Process 2018

Set type: genes annotated to a Gene Ontology biological process

Genes (19):
B9d1, Cby, CG10874, CG2955, dila, IFT52, IFT57, l(3)76BDm, lsn, nompB, Oseg1, Oseg2, Sas-4, Septin1, Septin2, Septin4, Septin5, wac, Zasp67
